GO term: catechol O-methyltransferase activity
Species: Danio rerio
Database: Gene Ontology annotations
Description: Catalysis of the reaction: a catechol + S-adenosyl-L-methionine = a guaiacol + H+ + S-adenosyl-L-homocysteine. Acts on catechols and on catecholamines such as adrenaline or noradrenaline.
Identifier: GO:0016206
Parent terms: is a O-methyltransferase activity; is a S-adenosylmethionine-dependent methyltransferase activity
Aspect: molecular function
Evidence codes: IBA biological aspect of ancestor; IDA direct assay; IEA electronic annotation; ISS sequence or structural similarity

Genes annotated directly (3):
- comta (catechol-O-methyltransferase a): enables, IDA PMID:21371608; IEA; IBA
- comtb (catechol-O-methyltransferase b): enables, IEA; ISS; IBA
- tomt (transmembrane O-methyltransferase): enables, IEA; ISS; IBA
